Organism: Homo sapiens
Source: ChEA3 tissue library, fibroblast
Content: genes co-expressed with the factor in samples of this tissue

Co-expressed genes (300):
ADAM20P2, RGS17, CTB-96E2.2, RP11-208G20.3, TMPRSS11A, AC007041.2, RSL24D1P6, ETF1P3, RP11-431K24.2, KRTAP15-1, CYP2A13, PRB1, IL6STP1, ANKRD33, PXT1, OR7E162P, NEURL2, VDAC1P11, ZNF750, RP11-700P18.1, RP11-432B6.3, LA16C-360H6.2, ATP8B5P, RP11-454L9.2, MYO1H,
CYP2D6, AURKAP1, H2BP1, RTL1, BTBD10P2, CALR4P, WEE2, DCPH1, RP11-477G18.1, AC090018.1, RP11-666F17.2, RBKS, ASXL3, LRFN5, HECTD2, MRPS10P2, RP11-447H19.2, CTC-428G20.1, CCDC178, RP11-293K19.1, AC069368.3, TBPL1, ABCA4, RP11-454P7.1, ZBTB45P1,
RP11-702H23.2, SC5D, IGLL3P, RP11-115A15.4, RP11-570P14.1, TEX21P, CD164, ZNF799, MED21, OR52R1, NANOGNBP1, FDPSP3, ZNRF2P1, OR5H15, POLR2KP1, TRIM60P18, RP11-331H2.3, CPA2, KRR1, BCAS2P2, WDR48, TRBV13, AC125238.3, DUXAP1, C18orf32,
PIBF1, MARK2P17, DYNLT3P2, TIGAR, CTD-3233P19.8, FKBP4P2, ZNF501, MCEE, CTD-2290C23.1, ZCCHC18, SETP20, ARFIP1, GPR137B, IFNAR1, TAS2R15P, YBX1P5, EBAG9P1, CD27, RP1-134O19.3, GOLM2, AC006466.5, OR56B4, RP11-128B16.5, RAMAC, FTH1P2,
MARCHF5, ARLN, CDK2AP2P1, RP11-126M14.1, ARMCX1, RP11-210N13.1, ZSCAN23, RP11-748L13.2, RP11-748L13.7, C1orf54, TRBV11-3, UBE2D1, ZNF81, KATNBL1, YY1P2, PSTPIP1, POLR2K, SLC46A3, PAIP1, RAB6A, RP11-413E1.2, CSNK1G3, RP11-136C24.3, RP11-206L10.8, RP11-98P2.1,
CHMP2B, APLF, CHRNA2, ZBTB1, C19orf73, CBX8, MSMO1, CCDC90B, SMN2, TCP10L, INTS8, FRG1HP, SCN2A, MYL12BP1, PMS2P7, SMARCAD1, N4BP2L1, AGGF1P8, SERF1AP1, TRIM4, HNRNPA1P17, MYLK4, RABGGTB, DGAT2L6, GCOM1,
NUCB2, ETFRF1, RP11-479F13.1, RP11-86K22.1, TRAPPC6B, RP11-206F17.2, CTB-186H2.2, ZNF790, DIRC1, SDCBP, OR2AG2, TM9SF2, IFT57, ZNF224, FDXACB1, EIF3LP3, C8orf76, RP11-244K5.6, TCEAL8, RP11-259F16.3, ZNF18, RP11-641C17.4, ZNF887P, HPGDS, ABCC4,
GPR180, RAB28P5, ZNF418, MBIP, NDUFA5, CCNG2, GS1-257G1.1, EIF4A2P4, IPMK, ERP44, SELENOF, FRMPD4, MTRES1, CRBN, GLMN, PRRG2, CTD-2647E9.1, DOC2GP, FGF7, TMEM167A, TBC1D19, WDCP, RP11-807H22.5, RP11-278J20.2, HTR1D,
SMPDL3A, TIFA, GRIK1, CDC27P3, GIN1, USF1P1, RGS14, RIMOC1, PAIP2, PFDN4, RP11-864I4.1, PCDH18, SPAST, KRT10-AS1, AXDND1, ZKSCAN8P1, PMPCB, COPS2, FKBP3, SUB1P4, RP11-848G14.2, RPP38, RP11-717K11.2, CAPZA2, RP11-19P22.2,
REG1CP, CCDC82, SMG8, BZW1, SRP14, SLC9A9, PNPLA8, ZNF627, UNC50, CRH, FAM81A, EBAG9, WASHC2FP, MIPEP, CLIC4, DNAJB9, MIS12, PPP1R2, RSL24D1, XRCC4, TSPAN6, CYCSP51, GAB3, RP11-54I5.1, CHCHD2P2,
SEC22B, TNFSF18, RP11-364M6.1, NUP54, NIPSNAP3B, COPS8, COLQ, WTAP, RAB28, EIF1B, MON2, ACYP2, ELOCP31, NOAZFP, SWT1, RP11-863K10.4, ETV1, SUMO1, ZNF566, PITX3, RP11-656G20.1, H3-3B, SLC30A9, TTC3, ADSS2,
ZNF725P, CLIP4, BBS10, NBN, RP11-343C2.9, MRPS35, NALF1, FAP, RAB9A, CDO1, IFTAP, KRCC1, COMMD3-BMI1, MRPL13, MCTS2, AC018442.1, HIBCH, ANKRD49, ALG1L14P, AC098826.4, RBMX, AC098831.4, RP11-179D22.1, CTBS, HTR1F

Transcription factor: ZNF214 (zinc finger protein 214)
